Organism: Xenopus laevis
Source: Alliance of Genome Resources disease annotations
Evidence codes: IEA electronic annotation

Associated genes (2):
- kcnj11.L (potassium inwardly rectifying channel subfamily J member 11 L homeolog): implicated via orthology, IEA based on KCNJ11 (Hsa)
- kcnj11.S (potassium inwardly rectifying channel subfamily J member 11 S homeolog): implicated via orthology, IEA based on KCNJ11 (Hsa)

Disease: maturity-onset diabetes of the young type 13
A maturity-onset diabetes of the young that has material basis in heterozygous mutation in the KCNJ11 gene on chromosome 11p15.
Identifier: DOID:0111110
Synonyms: MODY13; MODY type 13
Parent terms: is a maturity-onset diabetes of the young
